Phenotype: Abnormal fundus morphology
Species: Homo sapiens
Database: Human Phenotype Ontology gene annotations
Description: Any structural abnormality of the fundus of the eye.
Identifier: HP:0001098
Synonyms: Abnormality of the fundus
Parent terms: is a Abnormal posterior eye segment morphology
Child terms with annotated genes: Abnormal retinal morphology (1041); Abnormal optic nerve morphology (961); Abnormal choroid morphology (210); Atrophic fundus lesion (5); Ocular albinism (29); Aplasia/Hypoplasia affecting the fundus (165); Mizuo phenomenon (3); Abnormal fundus pigmentation (51); Fundus hemorrhage (33); Tigroid fundus (1)
Further genes annotated only to more specific terms: 1465

Genes with this phenotype in their diseases (4):
- ATXN7 (ataxin 7): Spinocerebellar ataxia type 7 (ORPHA:94147, frequent)
- GGCX (gamma-glutamyl carboxylase): Pseudoxanthoma elasticum-like skin manifestations with retinitis pigmentosa (ORPHA:436274, frequent)
- SCO2 (synthesis of cytochrome C oxidase 2): myopia 6 (OMIM:608908, 2/2)
- SLC24A5 (solute carrier family 24 member 5): Oculocutaneous albinism type 6 (ORPHA:370097, very frequent)

Genes in whose patients this phenotype was looked for and not seen (5):
- LRTOMT (leucine rich transmembrane and O-methyltransferase domain containing): autosomal recessive nonsyndromic hearing loss 63 (OMIM:611451, 0/4)
- LHFPL5 (LHFPL tetraspan subfamily member 5): autosomal recessive nonsyndromic hearing loss 67 (OMIM:610265, 0/13)
- PDE6B : congenital stationary night blindness autosomal dominant 2 (OMIM:163500, 0/1)
- ELFN1 (extracellular leucine rich repeat and fibronectin type III domain containing 1): Dursun-Ozgul neurodevelopmental syndrome (OMIM:621344, 0/3)
- PPIP5K2 (diphosphoinositol pentakisphosphate kinase 2): hearing loss, autosomal recessive 100 (OMIM:618422, 0/4)
